Compound: nicotinamide
Species: Homo sapiens
Database: DrugCentral

Targets (9):
- HCAR2 (hydroxycarboxylic acid receptor 2): gpcr
- HCAR3 (hydroxycarboxylic acid receptor 3): gpcr
- NNMT (nicotinamide N-methyltransferase): enzyme
- QPRT (quinolinate phosphoribosyltransferase): enzyme
- SARM1 (sterile alpha and TIR motif containing 1): pIC50 4.36; unclassified
- SIRT1 (sirtuin 1): pIC50 4.3; enzyme
- SIRT2 (sirtuin 2): pIC50 5.92; enzyme
- SIRT3 (sirtuin 3): pIC50 4.85; enzyme
- SIRT5 (sirtuin 5): pIC50 4.33; enzyme
